Organism: Mus musculus
Source: Mouse Genome Informatics, Mammalian Phenotype annotations of single-gene genotypes

Genes whose perturbation gives this phenotype (5):
- Cenpe (centromere protein E): Cenpe<tm1Dwc>/Cenpe<tm1Dwc> PMID:12361599
- Chek1 (checkpoint kinase 1): Chek1<tm1Mkt>/Chek1<tm1Mkt> PMID:10859163
- Cops8 (COP9 signalosome subunit 8): Cops8<tm1.1Nwe>/Cops8<tm1.1Nwe> PMID:17906629
- Espl1 (extra spindle pole bodies 1, separase): Espl1<tm1.2Tno>/Espl1<tm1.2Tno> PMID:16533944
- Top3a (topoisomerase (DNA) III alpha): Top3a<tm1Jcw>/Top3a<tm1Jcw> PMID:9448276

Further genes annotated to more specific terms (65):
- Sbds (SBDS ribosome maturation factor)
- Hspa5 (heat shock protein family A (Hsp70) member 5)
- Zpr1 (ZPR1 zinc finger)
- Prpf19 (pre-mRNA processing factor 19)
- Kat8 (K(lysine) acetyltransferase 8)
- Chordc1 (cysteine and histidine rich domain containing 1)
- Pelo (pelota mRNA surveillance and ribosome rescue factor)
- Ncapg2 (non-SMC condensin II complex, subunit G2)
- Smarca5 (SNF2 related chromatin remodeling ATPase 5)
- Smarcb1 (SWI/SNF related BAF chromatin remodeling complex subunit B1)
- Gata6 (GATA binding protein 6)
- Nbn (nibrin)
- Hsd17b12 (hydroxysteroid (17-beta) dehydrogenase 12)
- Paxip1 (PAX interacting (with transcription-activation domain) protein 1)
- Tardbp (TAR DNA binding protein)
- Ezh2 (enhancer of zeste 2 polycomb repressive complex 2 subunit)
- Klf5 (Kruppel-like transcription factor 5)
- Cops5 (COP9 signalosome subunit 5)
- Recql4 (RecQ protein-like 4)
- Gadd45gip1 (growth arrest and DNA-damage-inducible, gamma interacting protein 1)
- Terf1 (telomeric repeat binding factor 1)
- Max (Max protein)
- Stat3 (signal transducer and activator of transcription 3)
- Ddx11 (DEAD/H box helicase 11)
- Mis18a (MIS18 kinetochore protein A)
- Serpinb5 (serine (or cysteine) peptidase inhibitor, clade B, member 5)
- Sall4 (spalt like transcription factor 4)
- Mad2l1 (MAD2 mitotic arrest deficient-like 1)
- Zfp24 (zinc finger protein 24)
- Mcm4 (minichromosome maintenance complex component 4)
- Rad51 (RAD51 recombinase)
- Txn1 (thioredoxin 1)
- Med28 (mediator complex subunit 28)
- Prmt5 (protein arginine N-methyltransferase 5)
- Gins1 (GINS complex subunit 1)
- Thap11 (THAP domain containing 11)
- Psmd4 (proteasome (prosome, macropain) 26S subunit, non-ATPase, 4)
- Mcrs1 (microspherule protein 1)
- Ahctf1 (AT hook containing transcription factor 1)
- Pold3 (polymerase (DNA-directed), delta 3, accessory subunit)
- Ptpmt1 (protein tyrosine phosphatase, mitochondrial 1)
- Zfp830 (zinc finger protein 830)
- Fgf4 (fibroblast growth factor 4)
- Ruvbl1 (RuvB-like AAA ATPase 1)
- Cdc45 (cell division cycle 45)
- Sprtn (SprT-like N-terminal domain)
- Tsg101 (tumor susceptibility gene 101)
- Zc3h4 (zinc finger CCCH-type containing 4)
- Palb2 (partner and localizer of BRCA2)
- Pold1 (polymerase (DNA directed), delta 1, catalytic subunit)
- Grb2 (growth factor receptor bound protein 2)
- Smad4 (SMAD family member 4)
- Rptor (regulatory associated protein of MTOR, complex 1)
- Cdc73 (cell division cycle 73, Paf1/RNA polymerase II complex component)
- Taf10 (TATA-box binding protein associated factor 10)
- Cops2 (COP9 signalosome subunit 2)
- Fntb (farnesyltransferase, CAAX box, beta)
- Smg6 (SMG6 nonsense mediated mRNA decay factor)
- Tex10 (testis expressed gene 10)
- Cdx2 (caudal type homeobox 2)
- Dab2 (disabled 2, mitogen-responsive phosphoprotein)
- Mtor (mechanistic target of rapamycin kinase)
- Lin9 (lin-9 DREAM MuvB core complex component)
- Setdb1 (SET domain, bifurcated 1)
- Gins4 (GINS complex subunit 4)

Phenotype: abnormal inner cell mass proliferation
any anomaly in the ability of the inner cell mass population to undergo rapid expansion by cell division
Identifier: MP:0004966
Synonyms: abnormal inner cell mass growth
Parent terms: is a abnormal cell proliferation; is a abnormal embryonic tissue physiology
Child terms with annotated genes: decreased inner cell mass proliferation (66)
